Disease: spermatogenic failure 8
Species: Drosophila melanogaster
Database: Alliance of Genome Resources disease annotations
Description: A spermatogenic failure that is characterized by autosomal dominant inheritance of azoospermia or moderate to severe oligozoospermia that has material basis in heterozygous mutation in the NR5A1 gene on chromosome 9q33.
Identifier: DOID:0070169
Synonyms: SPGF8
Parent terms: is a autosomal dominant disease; is a spermatogenic failure
Evidence codes: IEA electronic annotation

Associated genes (1):
- ftz-f1 (ftz transcription factor 1): implicated via orthology, IEA based on NR5A1 (Hsa)
